# leiomyosarcoma

Organism: Drosophila melanogaster
Source: Alliance of Genome Resources disease annotations
Evidence codes: IEA electronic annotation

A smooth muscle cancer that can arise almost anywhere in the body, but is most common in the uterus, abdomen, or pelvis.

Associated genes (4):
- wit (wishful thinking): marker via orthology, IEA based on AMHR2 (Hsa)
- Rat1 (Rat1 5'-3' exoribonuclease): marker via orthology, IEA based on XRN2 (Hsa)
- Pvr (PDGF- and VEGF-receptor related): marker via orthology, IEA based on KIT (Hsa); IEA based on FLT1 (Hsa)
- kto (kohtalo): implicated via orthology, IEA based on MED12 (Hsa)

Identifier: DOID:1967
Synonyms: leiomyosarcomas
Parent terms: is a sarcoma; is a smooth muscle cancer
